Organism: Danio rerio
Source: ZFIN single-gene phenotypes, by affected structure or process
Aspect: zebrafish anatomy

Genes whose perturbation gives this phenotype (7):
- cdh23 (cadherin related 23): (neuron projection development process quality) WT + MO1-cdh23 ZDB-PUB-100504-14; (neuron projection transient) WT + MO1-cdh23 ZDB-PUB-100504-14; (neuron projection complexity) WT + MO1-cdh23 ZDB-PUB-100504-14; 1 more
- erbb2 (erb-b2 receptor tyrosine kinase 2): (defasciculated) erbb2<nksagff202aTg/nksagff202aTg>; bc3Tg; nkuasgfp1aTg ZDB-PUB-150603-1; (axon lacks all parts of type myelinating Schwann cell) erbb2<nksagff202aTg/nksagff202aTg>; bc3Tg; nkuasgfp1aTg ZDB-PUB-150603-1
- gdnfa (glial cell derived neurotrophic factor a): (truncated) rw0130aTg; sqet20Et + MO2-gdnfa ZDB-PUB-101027-47
- gjd1a (gap junction protein delta 1a): (synapse decreased amount) gjd1a<fh436/fh436>; zf206Et (AB/TU) ZDB-PUB-170523-6; (synapse assembly decreased occurrence) gjd1a<fh436/fh436>; zf206Et (AB/TU) ZDB-PUB-170523-6; (synapse absent) gjd1a<fh436/fh436>; zf206Et (AB/TU) ZDB-PUB-170523-6
- gjd2a: (synapse absent) gjd2a<fh437/fh437>; zf206Et (AB/TU) ZDB-PUB-170523-6; (synapse assembly arrested) gjd2a<fh437/fh437>; zf206Et (AB/TU) ZDB-PUB-170523-6
- neurog1 (neurogenin 1): (neuron projection terminus decreased amount) TU + MO2-neurog1 ZDB-PUB-170124-4
- tmie (transmembrane inner ear): (neuron projection transient) tmie<ru1000/ru1000>; s356tTg ZDB-PUB-100504-14; (neuron projection development process quality) tmie<ru1000/ru1000>; s356tTg ZDB-PUB-100504-14; (neuron projection complexity) tmie<ru1000/ru1000>; s356tTg ZDB-PUB-100504-14; 2 more

Further genes annotated to more specific terms (79):
ache, ackr3b, agrn, ambra1a, ambra1b, atp1a3a, bmp2b, bmp7a, cbfb, cdh1, cdk10, cdk5, cenpw, chd7, chrna1, chrna2a, clstn1, cxcr4b, dicer1, dla, dpysl2b, dpysl3, dyrk2, erbb3b, etfa,
ext2, fam53b, fbxo5, fignl1, fmr1, gas7a, gemin2, gli2a, gli2b, hars, isl1a, kif15, klc4, mdkb, mecp2, meox1, mib1, mmp25b, nedd1, neo1a, notch1a, npc2.1, nrg1, pigk, pigu,
pnx, prdm1a, psen2, psenen, ptprfa, ptprfb, racgap1, rad21a, rbpja, rbpjb, rgs4, rnf121, runx1, runx3, scn1laa, scn8aa, sema3d, sf3b1, shank3a, slc16a2, smad5, smo, ssbp3a, tbxta, tmem59l,
tou, tppp2, trarg1a, ttn.2

Phenotype: afferent neuron
A neuron which conveys sensory information centrally from the periphery.
Identifier: ZFA:0009238
Synonyms: input neuron
Parent terms: is a neuron neural crest derived; is a neuron
Child terms with annotated genes: sensory neuron (80)
